ATM (ATM serine/threonine kinase)
Homo sapiens, TFLink, small- and large-scale evidence

Targets (38):
ALAS1 APLF ATP5MC1 BAX BCL2 CDKN1A CFLAR CNOT10 COL6A3 CWC25 DAND5 DUSP1 FAS FASN FOXK1 FOXM1 GADD45A HGD HOMEZ IGF1R KLRK1 MCL1 MTF1 MYT1 PBK
PCNA PER2 PMAIP1 POR PVR SLC2A1 SP1 TERF1 TNFRSF10B TRIB1 TXNIP UBC VEGFA
